Regulator: mmu-miR-543-3p
Species: Mus musculus
Database: RegNetwork

Targets (688):
Ttk, Sdf2l1, Ggnbp2, Nck2, Snupn, Bach2, Scamp1, En2, Dip2c, Btbd3, Nmnat3, Chn1, Lsamp, Ankmy2, Sec24a, Pdia6, Eif4a2, Hs2st1, Unkl, Hnrnpa2b1, Dlx1, Sostdc1, AI597468, Zfc3h1, Bhlhe40,
Neo1, 4933430I17Rik, Sos1, Ccdc38, Otoa, Kpnb1, Wdr43, Cebpb, Cntnap3, Lrrc57, Senp1, Pak1, Sowaha, Cyp1b1, Bace1, Ddx25, Pcdha2, Sephs1, Nptn, Tmem151b, Tm9sf3, Pbsn, Mmp14, Acvr1c, Peak1,
Sec11a, Myb, Fign, Trim39, Nol4, Col16a1, Mat2b, Brd1, Meox1, Peli1, Clock, Kcnma1, Ihh, Trabd2b, Mark2, Csde1, 1700066M21Rik, Resf1, Vsx1, Atf2, Htr2c, Cds2, Gpbp1, Ccna1, Eef1a1,
Jazf1, Nipbl, Mxi1, Pramel39-ps, Zbtb43, Ctbp2, Zfp644, Slc25a32, Foxp2, Dclk1, Arl4a, Npcd, Zbtb4, Lsm10, Irf2bpl, Trim44, Ptpdc1, Mbnl1, Arhgap11a, Pdia3, Asb3, Slc8a1, Pigo, Celf2, Chga,
Pcdha5, Pafah1b1, Taf5, Nemp1, D430041D05Rik, Tasp1, Braf, Hand2, Fzd2, Rab9, Gpcpd1, Cdc27, Bcl11a, Ibtk, Zc3h11a, 2310061I04Rik, Acmsd, Chn2, Tbk1, Ash1l, Gdf6, Prkar2b, 0610025J13Rik, Anks1b, Erlin2,
Dock7, Phip, Tcf7l2, Stt3b, Gramd4, Map3k1, Gnaq, Qki, Nptxr, Six2, Bicd1, Nfat5, Fbxo33, Cimip4, Twist1, Zfhx4, Klhl12, Ppp3r1, Kcna4, Ubr3, Zfp598, Rreb1, Cdk14, Dgat2, Tnfsf11,
Trib2, Adgrb3, Hic2, E2f7, Evx1, Fnbp1l, 4921524J17Rik, Bcl2l15, Psip1, Elavl1, Rad51d, Arf2, Apba1, Mga, Schip1, Tmc5, Fbxo8, Pspc1, Fkbp4, Sync, Cpd, Kmt2a, Cdc40, Frmd4b, Nbr1,
Dio2, Sdcbp, Hunk, Gskip, Fgf12, Slc10a7, Epha4, Dmxl2, Ror2, Leap2, Rprd1a, Sox5, Dcx, Cab39, Pknox1, Supt5, Cyp7a1, Gabrb2, Hspa12a, 9330159F19Rik, Entrep3, Mbtps2, Tanc1, Emc2, Cops2,
Cyb5b, Pias3, Patj, Lmo1, Pten, Samd8, Pcdha4, Ddx3x, Tex2, Itga2, Etf1, Klhdc10, Ankrd13c, Cenpf, Smad7, Onecut2, Myo5b, Camk2g, Pphln1, Gpx8, Rbm26, Nkx2-2, Etv3, Fbxl3, Fubp1,
Fank1, Adam22, 4921509C19Rik, Cpeb2, Crhbp, Fhip1b, Fyb1, Nrcam, Lin52, Pank3, Dnajb5, Tgif1, Slc2a8, Runx1, Kdm5a, Parp14, Crk, Zfand3, Nceh1, Usp45, Tsc1, Ca11, Mllt6, Arl5a, Fos,
Tmem144, Ncbp1, Slc31a1, Ppfibp2, Zfp697, Elavl2, Jdp2, Sbno1, Trmt10a, Hs6st2, Galnt13, Zfp148, Rhoq, Pcdhac2, Ca13, Zfta, Polr3d, En1, Clmn, Calm3, Ybx3, Wnk1, Tcf4, Zfp28, Fmnl2,
Txlnb, Pvt1, Scoc, Zbtb3, Nfia, Fam168a, Id4, Stmn2, Serpinb5, Taf9b, Plxnc1, Adgra2, Zxdb, Bcl7a, Zfx, Mcrip2, Adam9, Kmt2b, Cyp46a1, Creb1, Lmbrd1, Col11a1, Lsmem1, Baz2b, Slc18a2,
Drd1, Rbbp7, Rassf8, Ids, Myot, Meis2, Epc2, F830045P16Rik, Lin7a, Ptx3, Sema6d, Mmrn1, Rspo2, Kcns2, Cfap20, Bcl6, Metap1, Yipf6, Prpf38b, Dab1, Ptrh2, Mlf1, Dnajb1, Pid1, Magel2,
Il6, Fgfr2, Slc16a6, Grm8, Son, Pakap, Cadm2, Tlk2, Tgfbi, Prtg, Wdr13, Crebrf, Bicd2, Lrrc8d, Dnmt3a, Tsn, Tchhl1, Nfib, Edil3, Eya1, Tox, Zc3h6, Arhgef9, Dnal1, Cnot6l,
Dapk1, Pcdha7, Fat3, Tbc1d1, Reck, Bche, Marchf6, Tpd52, Bcl9, Tbpl1, Tab3, Zic2, Cand1, Rfx6, Zyg11b, Prl6a1, Tmem116, Vapa, Camta1, Manea, Pnpla8, Spats2l, Dach1, Slitrk2, Nlgn1,
Xlr4b, Rnf13, Mideas, Dgkb, Ss18l1, Cdh8, Acvr2a, Lmna, Mrpl13, Magi1, Mtch2, Arhgef7, Sypl2, Gnao1, Il3, Nr3c1, Rassf10, Lmo3, Edem1, Efr3b, Rraga, 1700018B08Rik, Cysltr1, Elavl4, Tnrc6b,
Strbp, Dcun1d1, Rragd, Dcc, Ncmap, Pds5b, Dhx57, Fnip1, Trrap, Snn, Pcdha6, Npm1, Dpf1, Maob, Mtf1, Klhl5, Mycn, Cggbp1, Sh2d3c, Erh, Eif5a2, Diaph3, Syde2, Eya3, Ctbp1,
Pum1, Timm10b, Pcdha3, Nrxn3, Ube2m, Gsk3b, Pla2g4a, Tlk1, Dalrd3, Rbm27, Pcdh10, Pcdha8, Cimap3, Osbpl3, Lhx9, Snrpa1, Atp5mg, Rabgef1, Septin11, Slc25a37, Slc22a16, Id2, Abr, Zcchc2, Dck,
Herpud1, Zfp503, Eea1, Il17rd, Pcdha1, Katnbl1, Klhl1, Ube3a, Senp2, Senp7, Yod1, Zic1, Akap6, Rnf34, Pcbp1, Pcdha11, Ttbk1, Ptprd, Arnt2, Tcerg1, Il33, Cma1, Lrfn2, Sap30, Wasl,
Stard3nl, Arf6, Foxb1, Oca2, Ctdspl, Camk4, Pter, Syne1, Lca5, Ythdc1, Plppr4, Lif, Rcn2, Ccar1, Xpot, Slc4a1ap, Kras, Lrrn1, Nrarp, Ric1, Rab11a, Adam10, Ccnc, Actl6a, Itch,
Togaram1, Rbm47, Sirt1, Ergic2, Dr1, Acsl1, Proser1, Jcad, Eya4, Ino80d, Dmrt3, Ppp1cb, Cdh2, Slc5a3, Hmgb2, Ythdf2, Cul5, Nmb, Rnf7, Hgf, Phox2b, Pcdha12, Birc6, Palb2, Csnk1g3,
Chd6, Spty2d1, Foxo1, Wipf1, Abcb7, Bmpr1b, Myom1, Casp2, Gfpt1, Rtcb, Kcnq5, Reps2, Hapln1, Atp8b4, Adcy1, Scai, Hdac9, Il1a, Kcnd3, Tada1, Lancl3, Nenf, Numa1, Clint1, Ythdf3,
Lcorl, Pcdha9, Grik2, Cabs1, Map9, BC088983, Klf6, Sema4c, Cask, Sptbn1, Cblb, Smg7, Mtf2, Timp3, Vcan, Mapk1, Fam117a, Ptgs1, AI837181, Nr6a1, Cacnb4, Scn2b, Synpr, Arl5b, Cxxc4,
Nf1, Rad21, Ccdc117, Gdap1l1, Nrp2, Rbpj, Foxj3, Macir, Plxdc2, Zfp281, Gpc5, Fzd4, Prr9, Ppp2r2c, BC057022, Ccn1, Fryl, Pak5, Eps8, Atp1b1, Tardbp, Nherf1, Mterf3, Sel1l, Brd8,
Mex3b, Pcdhac1, Fbn2, Zfp704, Dicer1, Apbb1, Fhip1a, Bcl2, Sf3b1, Dmrta2, Pbx1, Gucy2f, Prg4, Unc13c, Myh10, Sertad2, Kif4, Syncrip, Klra7, Nell2, Tgfbr1, Mab21l1, Sox30, Pcdha10, Slc16a2,
Ctcf, Cbx5, Cxadr, Nr1d2, Olfm1, Gorasp2, Sprr2j-ps, Chtf8, Ankrd49, Tbx18, Septin3, Rai1, Rnf2, Foxd3, Zfp280d, Zbtb21, Nampt, Dync1li2, Taok1, Maf, Ankrd50, Ddx17, Gid4, Sh3tc2, Npas3,
Atl2, Manba, Eeig1, Atrn, Ate1, Sgpp1, Ccdc138, Cd96, Zfp275, Ube2l3, Banp, Usp33, Amot, Tcim, Api5, Zfp367, Pdap1, Cenpi, Map1b, Abca12, Pecr, Fndc3b, Ube2r2, Kremen1, Spin1,
Oma1, Slc39a12, Utp18, Pak4, Nrep, Mtarc1, Ccdc42, Arfgef2, Zfp711, Dock10, St8sia1, Mapre1, Hoxa10
